cortical cytoskeleton organization (GO:0030865)
Rattus norvegicus, miEAA, GO Annotations indirect mature

microRNAs (1):
rno-miR-124-3p
